Organism: Homo sapiens
Source: Enrichr library Orphanet Augmented 2021
Set type: genes associated with a disease
Resource: http://www.orphadata.org/

Genes (101):
SPN SNX20 TBC1D10C RNF213 RIPK3 SELPLG WAS NCKAP1L TNFRSF14 TYK2 DGKA FMNL1 CLEC2D BTN3A3 BIN2 HCG4P11 PTPRC FERMT3 CD84 CFLAR IL2RG LGALS9 DNAH1 IL17RA CARD8
JAML WDFY4 CCDC88B VAV1 ITGB2 GPR132 LILRB1 FGR GVINP1 STAT6 APOBR ARHGAP27 P2RY8 PLEKHM1P1 DOCK2 ZNF276 DOK2 CYTH1 ITGB7 IL16 TAGAP TIPE2 PATL2 CSF2RB SASH3
ARHGAP30 ITGAX LCP2 CTSS DOCK8 STAT2 TRAF3IP3 RASAL3 ATG16L2 NCF4 SLAMF6 IKBKB EVI2B MYO1G CARINH CIITA TRIM38 TMC8 TNFRSF1B AKNA ARHGAP9 BTN3A1 KLHL6 ACAP1 LSP1
PSTPIP1 IL12RB1 UBA7 PARVG ARHGEF1 NLRC5 GIMAP2 LAIR1 NCF1B CCR2 HCLS1 STK10 DPEP2 IRF1 CD37 FGD2 ZC3H12D ITGAL CYTH4 ARRDC5 NLRC3 TEP1 NCF1 PSD4 PTPN7
MYO1F

Set: Severe combined immunodeficiency due to IKK2 deficiency ORPHA:397787
